# deoxyribonuclease (pyrimidine dimer) activity

Organism: Rattus norvegicus
Source: Gene Ontology annotations
Aspect: molecular function
Evidence codes: ISO sequence orthology

Catalysis of the endonucleolytic cleavage near pyrimidine dimers to products with 5'-phosphate.

Genes annotated directly (1):
- Apex1 (apurinic/apyrimidinic endodeoxyribonuclease 1): enables, ISO

Identifier: GO:0033892
Parent terms: is a DNA endonuclease activity; is a hydrolase activity, acting on ester bonds
